Organism: Homo sapiens
Source: miEAA, miRPathDB GO Biological process mature

microRNAs (2):
hsa-miR-181a-2-3p, hsa-miR-21-5p

microRNA set: metanephric part of ureteric bud development
